MP_INCREASED_STOMACH_MUCOSA_THICKNESS
Mus musculus, MSigDB 2026.2.Mm, Mammalian Phenotype Ontology

greater than the normal depth or width of the of the mucous layer of the stomach wall

Exact source: MP:0005211

Members (9):
Hrh2, Ocln, Keap1, Atp4b, Tff1, Runx3, Neurog3, Foxl1, Kcnq1
